Holliday junction resolvase complex
Homo sapiens, Gene Ontology annotations

An endodeoxyribonuclease complex that resolves the 4-way DNA intermediates of a Holliday junction into two separate duplex DNA molecules. Can be branch-migration associated.

Identifier: GO:0048476
Synonyms: resolvasome
Parent terms: is a endodeoxyribonuclease complex
Aspect: cellular component
Evidence codes: IBA biological aspect of ancestor; IDA direct assay; IEA electronic annotation

Genes annotated directly (4):
- EME1 (essential meiotic structure-specific endonuclease 1): part of, IDA PMID:24813886; IDA PMID:35290797; IEA; IBA
- EME2 (essential meiotic structure-specific endonuclease subunit 2): part of, IEA; IBA
- MUS81 (MUS81 structure-specific endonuclease subunit): part of, IDA PMID:24813886; IDA PMID:35290797; IBA; IEA
- SLX4 (SLX4 structure-specific endonuclease subunit): colocalizes with, IDA PMID:19595721; IDA PMID:19596235; IDA PMID:19596236
